# regulation of vacuole organization (GO:0044088)

Organism: Caenorhabditis elegans
Source: WormEnrichr library Coexpression Predicted GO Biological Process 2018
Set type: genes predicted for the term from their co-expression with genes already linked to it

Genes (194):
aap-1, aka-1, ani-1, apc-1, apc-17, apr-1, aspm-1, athp-2, atl-1, atm-1, C17G10.1, cdc-25.1, ced-7, cep-1, cfp-1, cid-1, cku-70, clk-2, cmtr-1, coh-4, cpb-3, crml-1, cua-1, czw-1, dagl-2,
dcap-2, depd-5, dhc-1, dna-2, dpy-28, drp-1, drsh-1, eel-1, ego-1, emb-5, ergo-1, eri-1, F25G6.9, F26F2.7, fcd-2, gcn-2, gex-3, gla-3, gld-3, glp-1, gon-14, gon-4, gro-1, hcf-1, hcp-1,
him-1, him-17, hira-1, hop-1, hrde-1, hsr-9, htp-3, icp-1, ifet-1, ikke-1, ima-1, ima-2, imb-2, imb-3, ints-1, ints-2, isw-1, K12D12.5, kin-18, kin-4, klp-19, lem-3, let-363, let-711, let-765,
lex-1, lin-13, lin-5, lpd-3, mcm-4, mdt-17, meg-1, meg-2, meg-3, meg-4, mel-28, mes-1, met-2, mlh-1, mlst-8, mre-11, mrp-4, msh-2, msh-6, mtk-1, mtm-3, mus-101, mut-7, nasp-2, natc-1,
nfi-1, nfx-1, nmy-2, nos-1, npp-10, npp-14, npp-15, npp-21, npp-22, npp-3, npp-6, npp-8, npp-9, orc-1, orc-5, panl-2, par-3, par-4, parg-1, pash-1, patr-1, pgap-1, pink-1, plk-1, pold-1,
pole-1, polq-1, prg-1, prp-8, psme-4, ptr-2, puf-5, puf-8, R05D3.12, rad-50, rcor-1, rde-3, rgr-1, rict-1, rod-1, rpa-1, rrf-3, rtel-1, scc-2, sep-1, sin-3, sinh-1, smc-4, smgl-2, snf-6,
soap-1, spd-2, spd-5, spn-4, spr-5, spt-16, sqv-5, sqv-6, srgp-1, sun-1, sur-2, T16G12.6, taf-1, tbc-2, tbc-9, tbcd-1, teg-4, tftc-3, tim-1, tpp-2, tra-2, trr-1, uba-1, ubq-1, ubr-1,
ubr-5, ufd-3, ulp-1, unc-40, unc-71, usip-1, usp-46, usp28, vps-11, vps-18, vps-39, wee-1.3, wrn-1, zif-1, ZK524.4, ZK973.1, ztf-8, zyg-11, zyg-9
